Liver-L2-Plasma
Homo sapiens, Enrichr library Azimuth 2023

Set type: marker genes of a cell type
Resource: https://azimuth.hubmapconsortium.org/

Genes (9):
- CD27 (CD27 molecule)
- DERL3 (derlin 3)
- FKBP11 (FKBP prolyl isomerase 11)
- HERPUD1 (homocysteine inducible ER protein with ubiquitin like domain 1)
- ITM2C (integral membrane protein 2C)
- MZB1 (marginal zone B and B1 cell specific protein)
- SEC11C (SEC11 homolog C, signal peptidase complex subunit)
- SSR4 (signal sequence receptor subunit 4)
- XBP1 (X-box binding protein 1)
